# ZNF211 (zinc finger protein 211)

Organism: Homo sapiens
Source: ChEA3, ARCHS4 co-expression library
Content: the 300 genes whose expression follows the factor's most closely across public RNA-seq samples

Co-expressed genes (300):
HMGB3P7, PCMTD2, OLA1P1, KIAA0586, KPNA1, ZNF736P7Y, TRBV7-7, ZNF239, ZNF582, ZNF555, MTMR3, AMD1P3, BNIP3P9, FRMD5, CSMD3, ANKRD10, PELI2, CBR4, ANKRD36C, FBXO3, LRRC40, SYTL4, HDGF, DDX5, CDC42BPB,
ZFP69, NACC1, ZNF626, EIF4G1, WHAMMP2, SSBP2, ASTE1, ARRDC3, H3-3B, TRAF7, HUNK, PSEN1, ZNF549, LAMB4, ZNF286A, LEPROTL1, DBT, PRPF19, ZNF586, NFE2L1, HNRNPAB, HSPD1P11, RUFY3, GUCY1A1, CASP2,
CLUH, STYK1, MYO1C, PEX13, CENPB, GALNT14, AASDH, DVL1, CAPNS1, MARCHF6, KPNB1, CYCSP28, GANAB, ZNF568, ZNF708, HDLBP, SLC60A2, SULT1C5P, CDC42SE2, ZNF443, U2AF2, MAPK1IP1L, RRN3P1, LARP1, FAM120A,
KIF1C, IPO7, PDE4C, NELFB, RAD23B, PRTG, NPM1P30, SCRIB, SSRP1, TCF23, VARS1, EIF1, FOXN2, B4GALT2, MGAT4B, ARF3, YBX1, PDAP1, GNB1, WSB1, DAZAP1, BMS1P2, ZNF83, ZC3H7B, ATAD5,
TSC22D3, ATAT1, ORMDL1, CXADR, HCRTR1, MKRN9P, UFSP2, CARM1, WDR37, NOP9, CHMP4B, LMNB2, SERBP1, LETM2, IRAK1, ZNF550, CLK4, GOLGA2P5, RSPRY1, DNAAF2, KMT2E, EIF5A, ACTN4, AP3D1, ZNF598,
TAOK2, SRSF3, GALNT2, CREB5, SARAF, RESF1, PRKY, IL12RB1, CRLF3, RPS17, YWHAG, CNOT12, INTS1, PPP1R14B, PKM, HEATR4, ARHGAP35, NPAP1, PTPA, PRRC2A, CD151, MLLT1, RBM5, GNA11, ZNF417,
RGPD5, DAOA, BLTP2, PLCB3, NFIC, RPL21P43, SMG1P4, TMC2, SLC27A4, SLC30A2, POLN, ING3, ATN1, CEP170B, CASP3, ANKRD52, ANKRD44, RPL12, AGK, TTLL12, HMBOX1, GTF2IP7, SLC35F1, WWOX, BCAR1,
UPF1, BTG1, CRBN, WNK3, B2M, TUT4, LRRC59, SLC4A2, SND1, ZNF426, RRBP1, PRKCSH, LONP2, INF2, RO60, HNRNPUL1, NIBAN2, HNRNPL, RHOH, RPL22, NPHP3, ZNF124, PAIP2, SRSF6, RSPH10B,
DAB2IP, DYNLL2, FBXL19, ZDHHC21, NLRP12, LRRC42, FOXL2NB, TBP, U2AF1L4, ZBED11, HNRNPUL2, CD247, ZNF160, NOMO2, SNTG1, PRPF38A, FKBP4, AKT1, ACTL11P, ENO1P2, ZNF14, MORC3, SOX11, EEF2, ZNF284,
GIPC1, CAMLG, CD81, RNF187, GRINA, EPS15P1, P4HB, IP6K2, ATAD3A, NME2, LZTS2, NCOR2, SLC25A10, SBNO1, GNG2, TMC7, RSPH10B2, MDS2, SKI, RPSAP41, YKT6, LCOR, MOGS, KCNJ5, PTMS,
TOX, RPS24, TOMM20, TRAV8-1, METTL17, CLPTM1L, SZRD1, DNAJC5, LAMP1, VN1R1, ZNF134, CNTNAP5, PRR19, GCN1, CAPN7, GTF3C1, TCEANC, CLSTN1, SOX4, MLEC, RBM4, UBE2M, RANGAP1, PES1, RPS20,
USP5, N4BP2L2, APP, CNOT9, TUBA1A, MTCO2P16, GPR155, MTA1, ZNF684, INPPL1, RHBG, PCDHGA8, ZBTB25, BAG6, KDELR1, BRD8, IQCF3, FAM110B, GUSBP2, RNFT1, ZNF610, EIF3B, HBP1, HNRNPUL2-BSCL2, ZNF138
